Organism: Homo sapiens
Source: Enrichr library Reactome 2022
Set type: genes taking part in a curated pathway
Resource: https://reactome.org/download-data

Genes (496):
ID2, ITGA2, RALA, NANOS3, IL2RG, POLR2D, LCK, STUB1, AP2A1, PPP2R1B, PTPN1, THBS3, GTF2F1, GRB2, ID3, PSEN1, FGFR4, ATP6V0A1, MEF2A, FGFR2, PAG1, PTPRK, CXCL12, PIK3R4, GABRB2,
TRIB3, STK4, PLCG1, ATP6V0E1, DOCK1, DNM2, CLTA, BCAR1, NCK1, TEC, UBA52, GAB2, LAMA4, LAMB3, FURIN, NRP1, PPP2CA, PRKCE, NCKAP1, RICTOR, PTPN3, TLR9, NTRK2, MLST8, PLG,
NRAS, NELFB, FGF16, RALB, COPS2, MAPK3, VRK3, HNRNPM, ID1, POLR2F, MAPKAP1, LAMC3, ASCL1, APH1A, PDE3B, HNRNPF, BAX, ESR1, MAP2K5, FGFBP3, EPS15L1, ESRP2, FGF22, SHB, ATP6AP1,
GTF2F2, FLRT2, CDK5R2, RPS6KA3, RIT2, ATP6V1D, SH3KBP1, IRS4, FGF10, TIAL1, POLR2C, LAMC2, HPN, EGR2, PGF, PRKCZ, MYC, PLAT, COL4A2, PSENEN, AREG, PIK3R2, S100B, GDNF, ATP6V1F,
NCBP1, PIK3C3, CALM1, IGF1R, PKN1, PRKCA, ABI1, RAB4A, PRDM1, FGF3, TIAM1, LAMA5, GGA3, NRG1, FLT3, WWP1, FLT3LG, PPP2R5D, SPINT1, PTK6, EGR3, FGFBP1, PDGFD, DUSP4, PTK2,
DNM3, LLGL1, STAT5A, PSEN2, STAT1, JUND, DIAPH1, ATP6V1B2, GABRQ, PDGFC, ANOS1, MAP2K1, NRG4, MST1R, FGFR1, CHD4, CDH5, TCIRG1, PRKACG, COL4A5, ATP6V1B1, GRAP, MAPKAPK3, COL6A3, CYFIP2,
SOCS1, KDR, AP2B1, POLR2E, COL4A4, INSR, SH2B2, EPS15, RAP1A, ITGB1, YWHAB, IGF2, CDK5R1, NRG3, CSK, KL, MAP2K2, ATP6V1C1, BTC, FES, SPRED1, PRKCB, ITGAV, STAM2, ATP6V1E1,
NCKAP1L, NAB1, RHOA, NRG2, INS, ATP6V1E2, PKN2, EGF, RNF41, CD274, FGF17, PCSK5, ESRP1, FRS3, PTPRS, LRIG1, GRB7, SHC2, TIA1, RPS27A, CLTC, COL6A1, FGF19, SPRY2, SH2B3,
EGR1, PTPN2, RNASE1, TRIB1, UBC, MTOR, ARC, COL6A6, BRAF, IRS1, FGF6, COL9A1, NCBP2, THBS2, LAMA1, HRAS, PDPK1, SYNGAP1, POLR2L, ADORA2A, DUSP3, PDGFB, PRKCD, COL4A1, ELMO2,
CYBB, PIK3CA, RAP1B, POLR2J, POLR2G, ADCYAP1R1, ATP6V0D2, PIK3R1, TF, SHC3, GABRB3, FGFBP2, KIT, RPS6KA5, AHCYL1, HDAC1, CUL5, POLR2B, POLR2A, LMNB2, PPP2CB, LYN, FER, TNS4, ERBB3,
PTBP1, HSPB1, AP2M1, TNS3, REST, MAPK12, SPHK1, JAK3, DUSP7, HDAC3, HNRNPA1, GRIN2B, CXXC1, SRC, COL9A2, COL6A2, STAT6, LAMA2, ATP6V0C, FGF23, ITPR2, ATP6V1G1, FGF18, CYBA, THBS1,
FRS2, YAP1, GABRG3, PTPRZ1, ELMO1, POLR2K, PPP2R1A, FGFR3, RNMT, ATP6V1H, ARF6, RRAD, MAPK7, SHC1, SOS1, CDC42, NTRK3, CMA1, RALGDS, RBFOX2, NCSTN, VEGFC, MKNK1, MUC20, RPS6KA1,
WASF3, EGR4, WWOX, GFAP, PTK2B, FGFRL1, SPRY1, HOXC13, FOSB, YES1, DOCK7, GABRA1, HDAC2, ROCK1, VEGFA, CDK5, LYL1, ERBIN, GABRG2, FOS, SH3GL3, DUSP6, FLT1, PTPRU, SOCS6,
SGK1, EREG, FGF4, FLT4, MEF2C, CHEK1, MAPKAPK2, ATP6V0A2, EPN1, KLB, LAMC1, PIK3R3, ITGB3, MAPK14, ATP6V1G2, USP8, COL4A3, IGF1, HNRNPH1, FGF7, ATP6V1G3, ADAP1, SH3GL1, ADCYAP1, SPRED2,
GALNT3, ATP6V1C2, PTPN18, MATK, PIK3CB, PXDN, VEGFB, CRK, NCF4, PCSK6, APOE, SH2D2A, PRKACB, VAV2, CBL, PRR5, MAPK13, AKT1, FGF8, NCF2, HGS, CRKL, ID4, ROCK2, MEMO1,
NEDD4, AKT2, TCF12, ATP6V1A, EP300, ATP6V0B, PTPN12, ABI2, DNAL4, SPARC, F3, VAV1, FOSL1, CTNNB1, JUP, SH3GL2, CAV1, MAPK1, GABRB1, CDC37, NTF3, PGR, WASF1, THEM4, COL6A5,
RAPGEF1, TAB2, APH1B, PDGFA, POLR2H, WASF2, CILP, FGF20, KCNH8, CYFIP1, TPH1, IRS2, BRK1, AXL, ADAM10, VEGFD, FYN, AKT3, NCK2, MMP9, RPS6KA2, ITCH, FGF13, EGFR, ATP6V0E2,
PDGFRA, POLR2I, MXD4, FGF5, ERBB4, ARHGEF7, NTRK1, KITLG, NGF, VGF, PTPN11, ITPR3, CTNNA1, AP2S1, FLRT3, ITPR1, RANBP9, ATP6V0D1, ATP6V0A4, SPINT2, ADAM17, ADAM12, LAMB1, COL9A3, HBEGF,
SIN3A, STAT5B, RNASEH2A, JAK2, CREB1, HIF1A, STMN1, BCL11B, STAT3, SRF, PTPRJ, MAPK11, VAV3, GRAP2, DOCK3, ALK, BAIAP2, PDGFRB, PTPN6, AAMP, ITGA3, KIDINS220, FLRT1, HSP90AA1, ERBB2,
NAB2, NCF1, EPGN, HGFAC, DNM1, NRP2, TGFA, NTF4, UBB, AP2A2, FGF1, PTN, RANBP10, GRB10, PIGU, NCOR1, STAM, THBS4, FGF9, MYCN, MEF2D

Set: Signaling By Receptor Tyrosine Kinases R-HSA-9006934
